# dilated cardiomyopathy 1W

Organism: Rattus norvegicus
Source: Alliance of Genome Resources disease annotations
Evidence codes: IEA electronic annotation

A dilated cardiomyopathy that has material basis in mutation in the VCL gene on chromosome 10q22.2.

Associated genes (1):
- Vcl (vinculin): implicated via orthology, IEA based on VCL (Hsa)

Identifier: DOID:0110446
Synonyms: CMD1W
Parent terms: is a monogenic disease; is a dilated cardiomyopathy
